Organism: Escherichia coli K-12
Source: Gene Ontology annotations
Aspect: molecular function
Evidence codes: EXP inferred from experiment; IBA biological aspect of ancestor; IDA direct assay; IMP mutant phenotype

Genes annotated directly (5):
- alsA (D-allose ABC transporter ATP binding subunit): enables, IBA
- araE (arabinose:H(+) symporter): enables, IDA PMID:6282256; IMP PMID:6282256
- araG (arabinose ABC transporter ATP binding subunit): enables, EXP PMID:2656640; IBA
- araH (arabinose ABC transporter membrane subunit): enables, EXP PMID:2656640
- rbsA (ribose ABC transporter ATP binding subunit): enables, IBA

GO term: L-arabinose transmembrane transporter activity
Enables the transfer of L-arabinose from one side of a membrane to the other. Arabinose occurs free, for example in the heartwood of many conifers and in the combined states, in both furanose and pyranose forms, as a constituent of various plant hemicelluloses, bacterial polysaccharides, etc.
Identifier: GO:0015147
Parent terms: is a arabinose transmembrane transporter activity
Child terms with annotated genes: ABC-type L-arabinose transporter activity (1)
